# Kinome_1114

Organism: Homo sapiens
Source: DSigDB
Evidence: kinase inhibitor profiling, Roche panel

Targets (3):
- CDC7 (cell division cycle 7): Ki 3.98107 nM
- CLK4 (CDC like kinase 4): Ki 3.98107 nM
- GSK3B (glycogen synthase kinase 3 beta): Ki 5.01187 nM
